# BPC1 binding targets (part 1 of 3)

Organism: Arabidopsis thaliana
Source: Plant Cistrome DAP-seq (O'Malley et al. 2016)
Assay: DAP-seq on PCR-amplified, unmethylated leaf genomic DNA
Peaks: 16217
Target rule: peak summit from 1,000 bp upstream to 200 bp downstream of the gene start

Genes with a peak near their start (7629):
2-Cys Prx B, 5PTASE11, 5PTase12, 5PTASE13, 5PTase14, A/N-InvD, A7, AAC1, AAC2, AAC3, AAE11, AAE16, AAE3, AAO2, AAP1, AAP2, AAP8, AAPT1, AAPT2, ABCA11, ABCB1, ABCB15, ABCB19, ABCB20, ABCB4,
ABCB9, ABCC1, ABCC14, ABCC2, ABCC3, ABCC4, ABCC5, ABCD1, ABCD2, ABCF3, ABCF4, ABCG12, ABCG14, ABCG15, ABCG2, ABCG21, ABCG27, ABCG28, ABCG3, ABCG32, ABCG34, ABCG35, ABCG38, ABCG39, ABCG40,
ABCG5, ABCG8, ABCI15, ABCI17, ABCI7, ABH1, ABI1, ABI2, ABI3, ABI4, ABI5, ABIL1, ABIL3, ABIL4, ABO6, ABR1, ABS2, ACA11, ACA2, ACA4, ACA9, ACBP1, ACC1, ACC2, ACD11,
ACLA-3, ACLB-2, ACO1, ACO2, ACO3, ACP1, ACR12, ACR3, ACR5, ACR7, ACR8, ACS12, ACS4, ACS7, ACT11, ACT7, ACT8, ACT9, ACX5, ADC1, ADF10, ADF3, ADK, ADR1-L2, ADS1,
ADS2, ADSS, ADT4, AFB2, AFB3, AFB4, AFB5, AFH1, AFO, AFP1, AFP2, AGB1, AGC2-1, AGD15, AGD4, AGD5, AGF1, AGF2, AGG3, AGL13, AGL14, AGL16, AGL17, AGL19, AGL20,
AGL21, AGL24, AGL26, AGL30, AGL31, AGL41, AGL49, AGL54, AGL55, AGL56, AGL6, AGL65, AGL66, AGL67, AGL71, AGL8, AGL89, AGL94, AGL99, AGO1, AGO10, AGO5, AGO7, AGO9, AGP11,
AGP16, AGP20, AGP25, AGP26, AGP27, AGP3, AGP4, AGP7, AGT2, AGT3, AHA10, AHBP-1B, AHG11, AHG2, AHL19, AHL20, AHL22, AHP3, AIB, AIL5, AIL6, AILP1, AIRP2, AKINBETA1, AKRP,
AL2, AL4, ALA1, AlaAT1, ALATS, ALC, ALDH10A9, ALDH11A3, ALDH12A1, ALDH2B4, ALDH2B7, ALDH2C4, ALDH3F1, ALDH7B4, ALE2, ALF4, ALG12, ALKBH2, ALMT1, ALMT12, ALN, ALPHA-SNAP2, ALS3, ALY1, ALY2,
AMP1, AMS, AMSH2, AMT1;2, AMT1;3, AMY3, AN3, ANL2, ANNAT3, ANTR2, AOC1, AOX1A, AP2, AP3, APA1, APC2, APC7, APD2, APG1, APK1A, APL, APL1, APL2, APRR2, APT3,
APT5, APX5, AQI, AR781, ARA12, ARABIDILLO-1, ARABIDILLO-2, ARAC1, ARAC9, ARAD1, ARC3, ARD1, AREB3, ARF1, ARF10, ARF18, ARF2, ARF3, ARF4, ARF6, ARF8, ARF9, ARFA1D, ARFB1C, ARFD1A,
ARGOS, ARI1, ARI11, ARI15, ARI8, ARK3, ARL, ARL1, ARLA1A, ARLA1C, ARO1, ARO2, ARP1, ARP2, ARP4A, ARP5, ARP7, ARPN, ARR11, ARR15, ARR4, ARV1, ARV2, AS1, AS2,
ASE1, ASG1, ASHH1, ASHH4, ASN3, ASP1, ASPG1, ASPGB1, ASY1, ASY3, AT-HSFA5, AT-HSFB2B, AT-P4H-1, AT1G01100, AT1G01150, AT1G01225, AT1G01260, AT1G01300, AT1G01320, AT1G01350, AT1G01390, AT1G01490, AT1G01630, AT1G01725, AT1G01730,
AT1G01800, AT1G01830, AT1G01840, AT1G02060, AT1G02080, AT1G02110, AT1G02290, AT1G02300, AT1G02470, AT1G02475, AT1G02490, AT1G02575, AT1G02650, AT1G02740, AT1G02750, AT1G03010, AT1G03040, AT1G03106, AT1G03150, AT1G03240, AT1G03260, AT1G03270, AT1G03280, AT1G03350, AT1G03370,
AT1G03440, AT1G03457, AT1G03510, AT1G03515, AT1G03520, AT1G03590, AT1G03670, AT1G03687, AT1G03700, AT1G03740, AT1G03830, AT1G03920, AT1G03990, AT1G04000, AT1G04150, AT1G04210, AT1G04280, AT1G04300, AT1G04340, AT1G04350, AT1G04360, AT1G04425, AT1G04470, AT1G04650, AT1G04680,
AT1G04700, AT1G04770, AT1G04830, AT1G04880, AT1G04900, AT1G04960, AT1G04970, AT1G05030, AT1G05136, AT1G05170, AT1G05205, AT1G05210, AT1G05320, AT1G05340, AT1G05370, AT1G05380, AT1G05390, AT1G05430, AT1G05520, AT1G05540, AT1G05575, AT1G05640, AT1G05700, AT1G05710, AT1G05805,
AT1G05840, AT1G05860, AT1G05894, AT1G05920, AT1G05925, AT1G05930, AT1G05950, AT1G05960, AT1G06002, AT1G06070, AT1G06149, AT1G06170, AT1G06200, AT1G06210, AT1G06240, AT1G06320, AT1G06475, AT1G06550, AT1G06560, AT1G06590, AT1G06610, AT1G06690, AT1G06700, AT1G06710, AT1G06720,
AT1G06730, AT1G06840, AT1G06890, AT1G07175, AT1G07300, AT1G07310, AT1G07330, AT1G07380, AT1G07476, AT1G07590, AT1G07650, AT1G07710, AT1G07760, AT1G07820, AT1G07830, AT1G07850, AT1G07860, AT1G07870, AT1G07885, AT1G07990, AT1G08005, AT1G08180, AT1G08210, AT1G08230, AT1G08270,
AT1G08280, AT1G08440, AT1G08580, AT1G08760, AT1G08910, AT1G08940, AT1G09110, AT1G09157, AT1G09170, AT1G09250, AT1G09310, AT1G09330, AT1G09390, AT1G09440, AT1G09460, AT1G09550, AT1G09590, AT1G09600, AT1G09665, AT1G09710, AT1G09730, AT1G09740, AT1G09794, AT1G09910, AT1G09920,
AT1G10020, AT1G10040, AT1G10050, AT1G10120, AT1G10150, AT1G10310, AT1G10330, AT1G10586, AT1G10610, AT1G10640, AT1G10682, AT1G10690, AT1G10740, AT1G10745, AT1G10747, AT1G10750, AT1G10780, AT1G10820, AT1G10850, AT1G10880, AT1G10890, AT1G11010, AT1G11020, AT1G11040, AT1G11050,
AT1G11120, AT1G11145, AT1G11270, AT1G11390, AT1G11480, AT1G11510, AT1G11572, AT1G11630, AT1G11670, AT1G11710, AT1G11730, AT1G11800, AT1G11850, AT1G11900, AT1G11915, AT1G11990, AT1G12010, AT1G12020, AT1G12070, AT1G12120, AT1G12150, AT1G12160, AT1G12211, AT1G12230, AT1G12290,
AT1G12380, AT1G12390, AT1G12500, AT1G12530, AT1G12760, AT1G12790, AT1G12830, AT1G12870, AT1G12890, AT1G13050, AT1G13195, AT1G13200, AT1G13230, AT1G13360, AT1G13370, AT1G13490, AT1G13630, AT1G13635, AT1G13760, AT1G13820, AT1G13830, AT1G13840, AT1G13910, AT1G13940, AT1G13970,
AT1G13990, AT1G14200, AT1G14205, AT1G14260, AT1G14270, AT1G14330, AT1G14340, AT1G14390, AT1G14430, AT1G14460, AT1G14500, AT1G14580, AT1G14630, AT1G14710, AT1G14730, AT1G14890, AT1G14910, AT1G14970, AT1G15030, AT1G15060, AT1G15120, AT1G15160, AT1G15165, AT1G15170, AT1G15175,
AT1G15230, AT1G15240, AT1G15260, AT1G15270, AT1G15330, AT1G15400, AT1G15420, AT1G15430, AT1G15760, AT1G15770, AT1G15800, AT1G15810, AT1G15830, AT1G15850, AT1G15860, AT1G16080, AT1G16170, AT1G16180, AT1G16210, AT1G16220, AT1G16260, AT1G16270, AT1G16500, AT1G16510, AT1G16635,
AT1G16640, AT1G16670, AT1G16680, AT1G16750, AT1G16760, AT1G16840, AT1G16858, AT1G16860, AT1G16930, AT1G16960, AT1G17200, AT1G17285, AT1G17310, AT1G17330, AT1G17345, AT1G17450, AT1G17500, AT1G17830, AT1G17930, AT1G17970, AT1G18160, AT1G18290, AT1G18360, AT1G18550, AT1G18560,
AT1G18660, AT1G18740, AT1G18745, AT1G18900, AT1G19000, AT1G19110, AT1G19230, AT1G19330, AT1G19490, AT1G19660, AT1G19680, AT1G19840, AT1G19860, AT1G19880, AT1G19970, AT1G19980, AT1G20015, AT1G20040, AT1G20100, AT1G20110, AT1G20170, AT1G20180, AT1G20410, AT1G20420, AT1G20470,
AT1G20520, AT1G20640, AT1G20670, AT1G20691, AT1G20770, AT1G20880, AT1G20910, AT1G20970, AT1G21010, AT1G21090, AT1G21370, AT1G21480, AT1G21520, AT1G21529, AT1G21590, AT1G21660, AT1G21730, AT1G21738, AT1G21740, AT1G21800, AT1G21830, AT1G21920, AT1G22030, AT1G22100, AT1G22160,
AT1G22170, AT1G22403, AT1G22430, AT1G22440, AT1G22490, AT1G22540, AT1G22610, AT1G22651, AT1G22767, AT1G22790, AT1G22800, AT1G22882, AT1G22885, AT1G22910, AT1G22950, AT1G23000, AT1G23037, AT1G23040, AT1G23110, AT1G23120, AT1G23205, AT1G23230, AT1G23510, AT1G23590, AT1G23600,
AT1G23680, AT1G23750, AT1G24010, AT1G24030, AT1G24068, AT1G24148, AT1G24160, AT1G24267, AT1G24270, AT1G24420, AT1G24480, AT1G24510, AT1G24735, AT1G25260, AT1G25300, AT1G25320, AT1G25360, AT1G25370, AT1G25422, AT1G25472, AT1G25500, AT1G25550, AT1G25570, AT1G26100, AT1G26190,
AT1G26270, AT1G26330, AT1G26460, AT1G26470, AT1G26490, AT1G26500, AT1G26520, AT1G26540, AT1G26550, AT1G26620, AT1G26640, AT1G26650, AT1G26720, AT1G26790, AT1G26815, AT1G26850, AT1G26920, AT1G27030, AT1G27040, AT1G27070, AT1G27240, AT1G27290, AT1G27461, AT1G27610, AT1G27620,
AT1G27640, AT1G27660, AT1G27690, AT1G27700, AT1G27710, AT1G27850, AT1G27880, AT1G27890, AT1G28080, AT1G28190, AT1G28260, AT1G28280, AT1G28281, AT1G28390, AT1G28600, AT1G28690, AT1G28815, AT1G29160, AT1G29179, AT1G29180, AT1G29195, AT1G29270, AT1G29290, AT1G29370, AT1G29380,
AT1G29530, AT1G29540, AT1G29580, AT1G29680, AT1G29730, AT1G29785, AT1G29790, AT1G29880, AT1G29950, AT1G29951, AT1G29952, AT1G29965, AT1G29980, AT1G30080, AT1G30130, AT1G30160, AT1G30200, AT1G30240, AT1G30320, AT1G30440, AT1G30475, AT1G30580, AT1G30600, AT1G30800, AT1G30820,
AT1G30860, AT1G31040, AT1G31130, AT1G31310, AT1G31410, AT1G31520, AT1G31540, AT1G31620, AT1G31670, AT1G31750, AT1G31850, AT1G31870, AT1G31940, AT1G31950, AT1G31960, AT1G32030, AT1G32090, AT1G32120, AT1G32160, AT1G32190, AT1G32280, AT1G32375, AT1G32530, AT1G32580, AT1G32583,
AT1G32610, AT1G32620, AT1G32630, AT1G32700, AT1G32740, AT1G32920, AT1G32970, AT1G32980, AT1G33030, AT1G33080, AT1G33100, AT1G33250, AT1G33350, AT1G33360, AT1G33420, AT1G33440, AT1G33470, AT1G33475, AT1G33480, AT1G33530, AT1G33615, AT1G33700, AT1G33770, AT1G33790, AT1G33811,
AT1G34010, AT1G34070, AT1G34110, AT1G34270, AT1G34300, AT1G34315, AT1G34320, AT1G34380, AT1G34440, AT1G34630, AT1G34770, AT1G35150, AT1G35210, AT1G35220, AT1G35510, AT1G35516, AT1G35560, AT1G35614, AT1G35710, AT1G35780, AT1G35830, AT1G35890, AT1G36060, AT1G36230, AT1G36240,
AT1G36380, AT1G36730, AT1G36732, AT1G36940, AT1G38131, AT1G42430, AT1G42470, AT1G42960, AT1G43245, AT1G43330, AT1G44020, AT1G44130, AT1G44160, AT1G44180, AT1G44608, AT1G44760, AT1G44810, AT1G44830, AT1G45063, AT1G45207, AT1G46554, AT1G47278, AT1G47340, AT1G47380, AT1G47497,
AT1G47570, AT1G47578, AT1G47670, AT1G47740, AT1G47920, AT1G47946, AT1G48090, AT1G48100, AT1G48120, AT1G48170, AT1G48180, AT1G48220, AT1G48315, AT1G48325, AT1G48330, AT1G48400, AT1G48405, AT1G48430, AT1G48440, AT1G48460, AT1G48550, AT1G48560, AT1G48570, AT1G48580, AT1G48598,
AT1G48730, AT1G48860, AT1G48960, AT1G48990, AT1G49010, AT1G49032, AT1G49230, AT1G49560, AT1G49580, AT1G49730, AT1G49840, AT1G49850, AT1G50140, AT1G50270, AT1G50290, AT1G50340, AT1G50350, AT1G50390, AT1G50400, AT1G50470, AT1G50620, AT1G50630, AT1G50650, AT1G50680, AT1G50690,
AT1G50750, AT1G50770, AT1G50780, AT1G50820, AT1G50830, AT1G50870, AT1G50920, AT1G50950, AT1G51030, AT1G51090, AT1G51110, AT1G51120, AT1G51130, AT1G51160, AT1G51210, AT1G51330, AT1G51355, AT1G51405, AT1G51440, AT1G51480, AT1G51560, AT1G51570, AT1G51580, AT1G51650, AT1G51730,
AT1G51745, AT1G51805, AT1G52060, AT1G52130, AT1G52140, AT1G52170, AT1G52190, AT1G52191, AT1G52270, AT1G52310, AT1G52343, AT1G52347, AT1G52370, AT1G52380, AT1G52420, AT1G52460, AT1G52470, AT1G52510, AT1G52540, AT1G52565, AT1G52620, AT1G52630, AT1G52700, AT1G52910, AT1G52930,
AT1G52990, AT1G53050, AT1G53070, AT1G53180, AT1G53190, AT1G53210, AT1G53250, AT1G53325, AT1G53330, AT1G53380, AT1G53430, AT1G53440, AT1G53560, AT1G53640, AT1G53770, AT1G53860, AT1G53950, AT1G53970, AT1G54010, AT1G54070, AT1G54110, AT1G54120, AT1G54200, AT1G54217, AT1G54280,
AT1G54310, AT1G54380, AT1G54410, AT1G54440, AT1G54460, AT1G54520, AT1G54590, AT1G54650, AT1G54670, AT1G54680, AT1G54720, AT1G54730, AT1G54740, AT1G54870, AT1G54950, AT1G55000, AT1G55040, AT1G55050, AT1G55152, AT1G55160, AT1G55200, AT1G55240, AT1G55265, AT1G55270, AT1G55360,
AT1G55390, AT1G55430, AT1G55440, AT1G55475, AT1G55590, AT1G55675, AT1G55680, AT1G55760, AT1G55800, AT1G55820, AT1G55830, AT1G55840, AT1G56100, AT1G56120, AT1G56165, AT1G56180, AT1G56190, AT1G56210, AT1G56290, AT1G56300, AT1G56310, AT1G56320, AT1G56520, AT1G56530, AT1G56720,
AT1G57670, AT1G57690, AT1G57765, AT1G57850, AT1G57860, AT1G58120, AT1G58122, AT1G58170, AT1G58235, AT1G58248, AT1G58590, AT1G59453, AT1G59550, AT1G59740, AT1G59850, AT1G59910, AT1G60110, AT1G60130, AT1G60240, AT1G60300, AT1G60340, AT1G60410, AT1G60505, AT1G60560, AT1G60570,
AT1G60670, AT1G60690, AT1G60730, AT1G60740, AT1G60770, AT1G60783, AT1G61000, AT1G61080, AT1G61090, AT1G61100, AT1G61165, AT1G61170, AT1G61260, AT1G61440, AT1G61450, AT1G61575, AT1G61620, AT1G61690, AT1G61700, AT1G61750, AT1G61795, AT1G61840, AT1G61860, AT1G61900, AT1G62210,
AT1G62310, AT1G62330, AT1G62420, AT1G62422, AT1G62450, AT1G62520, AT1G62680, AT1G62870, AT1G62880, AT1G62914, AT1G62950, AT1G62970, AT1G63100, AT1G63110, AT1G63130, AT1G63170, AT1G63350, AT1G63410, AT1G63430, AT1G63480, AT1G63590, AT1G63830, AT1G63840, AT1G64140, AT1G64142,
AT1G64190, AT1G64235, AT1G64300, AT1G64310, AT1G64320, AT1G64355, AT1G64510, AT1G64530, AT1G64561, AT1G64580, AT1G64618, AT1G64620, AT1G64628, AT1G64700, AT1G64760, AT1G64800, AT1G65010, AT1G65020, AT1G65032, AT1G65050, AT1G65090, AT1G65130, AT1G65140, AT1G65342, AT1G65370,
AT1G65500, AT1G65920, AT1G65990, AT1G66000, AT1G66045, AT1G66220, AT1G66250, AT1G66500, AT1G66510, AT1G66650, AT1G66720, AT1G66810, AT1G66910, AT1G66920, AT1G66930, AT1G66940, AT1G67000, AT1G67060, AT1G67105, AT1G67120, AT1G67130, AT1G67180, AT1G67300, AT1G67350, AT1G67390,
AT1G67420, AT1G67510, AT1G67520, AT1G67530, AT1G67580, AT1G67590, AT1G67680, AT1G67690, AT1G67800, AT1G67855, AT1G67950, AT1G68110, AT1G68140, AT1G68185, AT1G68200, AT1G68360, AT1G68400, AT1G68470, AT1G68500, AT1G68552, AT1G68660, AT1G68670, AT1G68770, AT1G68780, AT1G68810,
AT1G68920, AT1G68935, AT1G68940, AT1G68945, AT1G68970, AT1G68980, AT1G69060, AT1G69080, AT1G69150, AT1G69170, AT1G69210, AT1G69252, AT1G69290, AT1G69300, AT1G69330, AT1G69340, AT1G69360, AT1G69420, AT1G69480, AT1G69570, AT1G69580, AT1G69760, AT1G69790, AT1G70000, AT1G70100,
AT1G70185, AT1G70209, AT1G70280, AT1G70420, AT1G70505, AT1G70518, AT1G70570, AT1G70770, AT1G70810, AT1G70949, AT1G70950, AT1G71060, AT1G71070, AT1G71110, AT1G71235, AT1G71240, AT1G71350, AT1G71490, AT1G71500, AT1G71690, AT1G71700, AT1G71810, AT1G71828, AT1G71840, AT1G71850,
AT1G71865, AT1G71980, AT1G72010, AT1G72080, AT1G72090, AT1G72110, AT1G72120, AT1G72180, AT1G72210, AT1G72220, AT1G72390, AT1G72410, AT1G72416, AT1G72430, AT1G72480, AT1G72510, AT1G72540, AT1G72570, AT1G72660, AT1G72700, AT1G72730, AT1G72740, AT1G72810, AT1G72820, AT1G72860,
AT1G72870, AT1G72880, AT1G72900, AT1G72950, AT1G73050, AT1G73066, AT1G73130, AT1G73210, AT1G73230, AT1G73340, AT1G73400, AT1G73470, AT1G73560, AT1G73570, AT1G73580, AT1G73602, AT1G73610, AT1G73660, AT1G73700, AT1G73740, AT1G73760, AT1G73770, AT1G73850, AT1G73890, AT1G73920,
AT1G73940, AT1G73950, AT1G73980, AT1G74060, AT1G74070, AT1G74088, AT1G74140, AT1G74370, AT1G74400, AT1G74448, AT1G74450, AT1G74470, AT1G74790, AT1G74800, AT1G74870, AT1G74940, AT1G75000, AT1G75060, AT1G75090, AT1G75150, AT1G75160, AT1G75200, AT1G75260, AT1G75280, AT1G75340,
AT1G75370, AT1G75400, AT1G75510, AT1G75640, AT1G75720, AT1G75730, AT1G75770, AT1G76020, AT1G76065, AT1G76070, AT1G76140, AT1G76240, AT1G76270, AT1G76330, AT1G76380, AT1G76460, AT1G76520, AT1G76600, AT1G76660, AT1G76700, AT1G76770, AT1G76810, AT1G76820, AT1G76830, AT1G76880,
AT1G76920, AT1G76955, AT1G77170, AT1G77200, AT1G77220, AT1G77260, AT1G77280, AT1G77330, AT1G77340, AT1G77400, AT1G77420, AT1G77480, AT1G77540, AT1G77580, AT1G77610, AT1G77620, AT1G77660, AT1G77780, AT1G77800, AT1G77810, AT1G77855, AT1G77890, AT1G78020, AT1G78040, AT1G78140,
AT1G78190, AT1G78230, AT1G78250, AT1G78260, AT1G78265, AT1G78420, AT1G78560, AT1G78620, AT1G78720, AT1G78730, AT1G78880, AT1G78882, AT1G78890, AT1G78895, AT1G78922, AT1G78930, AT1G78990, AT1G78995, AT1G79030, AT1G79060, AT1G79080, AT1G79210, AT1G79220, AT1G79390, AT1G79529,
AT1G79600, AT1G79620, AT1G79630, AT1G79640, AT1G79660, AT1G79710, AT1G79720, AT1G79870, AT1G79890, AT1G79910, AT1G79970, AT1G79980, AT1G79990, AT1G80000, AT1G80030, AT1G80133, AT1G80280, AT1G80290, AT1G80360, AT1G80470, AT1G80510, AT1G80610, AT1G80640, AT1G80690, AT1G80810,
AT1G80831, AT1G80865, AT1G80870, AT2G01023, AT2G01080, AT2G01100, AT2G01130, AT2G01160, AT2G01210, AT2G01220, AT2G01260, AT2G01300, AT2G01310, AT2G01480, AT2G01560, AT2G01680, AT2G01720, AT2G01755, AT2G01810, AT2G01820, AT2G01900, AT2G02023, AT2G02026, AT2G02030, AT2G02148,
AT2G02370, AT2G02400, AT2G02410, AT2G02750, AT2G02780, AT2G02870, AT2G02960, AT2G03180, AT2G03350, AT2G03390, AT2G03410, AT2G03500, AT2G03505, AT2G03570, AT2G03660, AT2G03667, AT2G04031, AT2G04220, AT2G04280, AT2G04495, AT2G04515, AT2G04540, AT2G04790, AT2G04800, AT2G04810,
AT2G04865, AT2G04870, AT2G04930, AT2G05120, AT2G05270, AT2G05410, AT2G05420, AT2G05518, AT2G05760, AT2G05790, AT2G05915, AT2G06000, AT2G06002, AT2G06555, AT2G07170, AT2G07180, AT2G07190, AT2G07362, AT2G07521, AT2G08986, AT2G09795, AT2G10930, AT2G10940, AT2G11270, AT2G11522,
AT2G11620, AT2G11651, AT2G11773, AT2G11910, AT2G12190, AT2G12400, AT2G12557, AT2G12646, AT2G12875, AT2G12880, AT2G13273, AT2G13430, AT2G13450, AT2G13547, AT2G13665, AT2G13840, AT2G14080, AT2G14110, AT2G14115, AT2G14690, AT2G14878, AT2G14910, AT2G15000, AT2G15300, AT2G15318,
AT2G15327, AT2G15440, AT2G15555, AT2G15580, AT2G15630, AT2G15640, AT2G15760, AT2G15830, AT2G15950, AT2G15960, AT2G16015, AT2G16210, AT2G16225, AT2G16230, AT2G16240, AT2G16250, AT2G16365, AT2G16385, AT2G16460, AT2G16510, AT2G16580, AT2G16710, AT2G16750, AT2G16860, AT2G16870,
AT2G16880, AT2G16930, AT2G16940, AT2G16955, AT2G16960, AT2G17055, AT2G17060, AT2G17070, AT2G17080, AT2G17160, AT2G17170, AT2G17210, AT2G17300, AT2G17320, AT2G17525, AT2G17530, AT2G17540, AT2G17650, AT2G17705, AT2G17975, AT2G18070, AT2G18090, AT2G18110, AT2G18140, AT2G18180,
AT2G18196, AT2G18200, AT2G18210, AT2G18630, AT2G18720, AT2G18721, AT2G18750, AT2G18890, AT2G18938, AT2G18969, AT2G19090, AT2G19120, AT2G19130, AT2G19180, AT2G19260, AT2G19270, AT2G19280, AT2G19400, AT2G19660, AT2G19680, AT2G19730, AT2G19790, AT2G19880, AT2G19930, AT2G19940,
AT2G20080, AT2G20100, AT2G20270, AT2G20320, AT2G20360, AT2G20380, AT2G20440, AT2G20450, AT2G20470, AT2G20480, AT2G20500, AT2G20550, AT2G20590, AT2G20635, AT2G20650, AT2G20830, AT2G20870, AT2G20921, AT2G20970, AT2G21080, AT2G21090, AT2G21110, AT2G21120, AT2G21160, AT2G21180,
AT2G21187, AT2G21210, AT2G21220, AT2G21230, AT2G21237, AT2G21250, AT2G21300, AT2G21380, AT2G21430, AT2G21440, AT2G21465, AT2G21480, AT2G21500, AT2G21560, AT2G21580, AT2G21690, AT2G21700, AT2G21720, AT2G21760, AT2G21820, AT2G21830, AT2G21860, AT2G22060, AT2G22070, AT2G22080,
AT2G22100, AT2G22110, AT2G22120, AT2G22180, AT2G22270, AT2G22482, AT2G22610, AT2G22620, AT2G22650, AT2G22660, AT2G22730, AT2G22750, AT2G22790, AT2G22795, AT2G22821, AT2G23060, AT2G23067, AT2G23070, AT2G23300, AT2G23321, AT2G23360, AT2G23520, AT2G23540, AT2G23890, AT2G23950,
AT2G23960, AT2G23985, AT2G24230, AT2G24240, AT2G24320, AT2G24370, AT2G24380, AT2G24390, AT2G24400, AT2G24410, AT2G24420, AT2G24470, AT2G24480, AT2G24600, AT2G24670, AT2G24780, AT2G24800, AT2G24960, AT2G25010, AT2G25050, AT2G25052, AT2G25130, AT2G25220, AT2G25270, AT2G25330,
AT2G25430, AT2G25460, AT2G25500, AT2G25520, AT2G25610, AT2G25640, AT2G25730, AT2G25800, AT2G25830, AT2G25870, AT2G25890, AT2G25950, AT2G26100, AT2G26160, AT2G26340, AT2G26355, AT2G26450, AT2G26610, AT2G26692, AT2G26940, AT2G27060, AT2G27090, AT2G27240, AT2G27315, AT2G27330,
AT2G27340, AT2G27390, AT2G27410, AT2G27660, AT2G27720, AT2G27750, AT2G27770, AT2G27800, AT2G27930, AT2G27950, AT2G28090, AT2G28140, AT2G28150, AT2G28200, AT2G28310, AT2G28315, AT2G28390, AT2G28507, AT2G28510, AT2G28570, AT2G28590, AT2G28620, AT2G28625, AT2G28690, AT2G28780,
AT2G28810, AT2G28870, AT2G28920, AT2G29000, AT2G29210, AT2G29500, AT2G29510, AT2G29600, AT2G29670, AT2G29710, AT2G29820, AT2G29840, AT2G29850, AT2G29910, AT2G29995, AT2G30090, AT2G30105, AT2G30300, AT2G30350, AT2G30430, AT2G30660, AT2G30695, AT2G30740, AT2G30810, AT2G30820,
AT2G30890, AT2G30933, AT2G30960, AT2G30984, AT2G30985, AT2G30990, AT2G31010, AT2G31035, AT2G31050, AT2G31141, AT2G31150, AT2G31215, AT2G31218, AT2G31220, AT2G31370, AT2G31420, AT2G31425, AT2G31460, AT2G31580, AT2G31585, AT2G31720, AT2G31820, AT2G31862, AT2G31920, AT2G32060,
AT2G32070, AT2G32240, AT2G32280, AT2G32310, AT2G32340, AT2G32430, AT2G32560, AT2G32710, AT2G32760, AT2G32790, AT2G32885, AT2G32905, AT2G32910, AT2G32970, AT2G33170, AT2G33205, AT2G33250, AT2G33300, AT2G33410, AT2G33420, AT2G33550, AT2G33620, AT2G33630, AT2G33640, AT2G33690,
AT2G33735, AT2G33847, AT2G34010, AT2G34040, AT2G34150, AT2G34170, AT2G34210, AT2G34224, AT2G34230, AT2G34300, AT2G34360, AT2G34460, AT2G34480, AT2G34510, AT2G34580, AT2G34620, AT2G34820, AT2G34890, AT2G34970, AT2G34985, AT2G35070, AT2G35155, AT2G35200, AT2G35310, AT2G35360,
AT2G35390, AT2G35410, AT2G35430, AT2G35470, AT2G35480, AT2G35490, AT2G35605, AT2G35637, AT2G35640, AT2G35680, AT2G35733, AT2G35736, AT2G35738, AT2G35795, AT2G35850, AT2G35880, AT2G35910, AT2G36026, AT2G36110, AT2G36130, AT2G36180, AT2G36200, AT2G36261, AT2G36280, AT2G36290,
AT2G36295, AT2G36630, AT2G36632, AT2G36670, AT2G36730, AT2G36810, AT2G36885, AT2G37020, AT2G37035, AT2G37130, AT2G37150, AT2G37160, AT2G37240, AT2G37290, AT2G37400, AT2G37440, AT2G37470, AT2G37520, AT2G37530, AT2G37540, AT2G37585, AT2G37600, AT2G37680, AT2G37690, AT2G37840,
AT2G37880, AT2G37890, AT2G37930, AT2G37950, AT2G38010, AT2G38070, AT2G38090, AT2G38250, AT2G38300, AT2G38330, AT2G38365, AT2G38370, AT2G38430, AT2G38610, AT2G38640, AT2G38646, AT2G38660, AT2G38710, AT2G38970, AT2G39130, AT2G39170, AT2G39210, AT2G39300, AT2G39420, AT2G39630,
AT2G39650, AT2G39980, AT2G40070, AT2G40095, AT2G40113, AT2G40260, AT2G40435, AT2G40460, AT2G40480, AT2G40520, AT2G40570, AT2G40620, AT2G40640, AT2G40802, AT2G40815, AT2G40820, AT2G40955, AT2G40990, AT2G41082, AT2G41190, AT2G41200, AT2G41330, AT2G41342, AT2G41410, AT2G41451,
AT2G41550, AT2G41710, AT2G41820, AT2G41830, AT2G41835, AT2G41960, AT2G41970, AT2G41980, AT2G42040, AT2G42080, AT2G42110, AT2G42170, AT2G42247, AT2G42300, AT2G42320, AT2G42330, AT2G42370, AT2G42388, AT2G42510, AT2G42760, AT2G42835, AT2G42885, AT2G42960, AT2G43018, AT2G43090,
AT2G43160, AT2G43200, AT2G43230, AT2G43370, AT2G43375, AT2G43386, AT2G43420, AT2G43445, AT2G43470, AT2G43490, AT2G43660, AT2G43670, AT2G43720, AT2G43760, AT2G43770, AT2G43800, AT2G43870, AT2G43871, AT2G43945, AT2G43960, AT2G43990, AT2G44020, AT2G44030, AT2G44040, AT2G44090,
AT2G44120, AT2G44410, AT2G44430, AT2G44500, AT2G44600, AT2G44730, AT2G44735, AT2G44800, AT2G44830, AT2G45120, AT2G45161, AT2G45290, AT2G45340, AT2G45434, AT2G45520, AT2G45530, AT2G45540, AT2G45670, AT2G45730, AT2G45840, AT2G45850, AT2G45930, AT2G45940, AT2G46000, AT2G46250,
AT2G46290, AT2G46300, AT2G46308, AT2G46360, AT2G46380, AT2G46490, AT2G46550, AT2G46600, AT2G46670, AT2G46780, AT2G46810, AT2G46850, AT2G46900, AT2G47250, AT2G47360, AT2G47370, AT2G47380, AT2G47440, AT2G47485, AT2G47560, AT2G47630, AT2G47670, AT2G47820, AT2G47850, AT2G48000,
AT2G48030, AT2G48080, AT3G01010, AT3G01015, AT3G01085, AT3G01160, AT3G01175, AT3G01210, AT3G01300, AT3G01319, AT3G01340, AT3G01345, AT3G01350, AT3G01400, AT3G01472, AT3G01580, AT3G01660, AT3G01690, AT3G01710, AT3G01720, AT3G01730, AT3G01740, AT3G01750, AT3G01790, AT3G01800,
AT3G01820, AT3G01830, AT3G01850, AT3G01860, AT3G02060, AT3G02100, AT3G02120, AT3G02270, AT3G02370, AT3G02468, AT3G02480, AT3G02490, AT3G02510, AT3G02530, AT3G02555, AT3G02560, AT3G02610, AT3G02620, AT3G02645, AT3G02650, AT3G02700, AT3G02710, AT3G02740, AT3G02750, AT3G02880,
AT3G02890, AT3G02910, AT3G02930, AT3G03010, AT3G03030, AT3G03060, AT3G03130, AT3G03140, AT3G03160, AT3G03210, AT3G03330, AT3G03440, AT3G03460, AT3G03550, AT3G03626, AT3G03680, AT3G03790, AT3G03870, AT3G03940, AT3G04020, AT3G04300, AT3G04350, AT3G04480, AT3G04485, AT3G04760,
AT3G04780, AT3G04820, AT3G04830, AT3G04860, AT3G04890, AT3G04930, AT3G04980, AT3G05000, AT3G05060, AT3G05070, AT3G05100, AT3G05110, AT3G05160, AT3G05165, AT3G05220, AT3G05320, AT3G05345, AT3G05510, AT3G05570, AT3G05675, AT3G05760, AT3G05830, AT3G05858, AT3G05900, AT3G05936,
AT3G05937, AT3G05980, AT3G06019, AT3G06035, AT3G06070, AT3G06130, AT3G06142, AT3G06145, AT3G06220, AT3G06270, AT3G06280, AT3G06340, AT3G06410, AT3G06440, AT3G06450, AT3G06455, AT3G06530, AT3G06600, AT3G06610, AT3G06630, AT3G06660, AT3G06750, AT3G06760, AT3G06770, AT3G06778,
AT3G06868, AT3G06880, AT3G06970, AT3G06980, AT3G07025, AT3G07030, AT3G07070, AT3G07110, AT3G07200, AT3G07215, AT3G07273, AT3G07290, AT3G07310, AT3G07320, AT3G07350, AT3G07400, AT3G07500, AT3G07510, AT3G07565, AT3G07570, AT3G07580, AT3G07590, AT3G07600, AT3G07640, AT3G07760,
AT3G07870, AT3G07890, AT3G08030, AT3G08505, AT3G08520, AT3G08600, AT3G08610, AT3G08636, AT3G08640, AT3G08670, AT3G08680, AT3G08820, AT3G08870, AT3G08880, AT3G08890, AT3G08943, AT3G08947, AT3G08990, AT3G09000, AT3G09020, AT3G09032, AT3G09035, AT3G09040, AT3G09080, AT3G09100,
AT3G09120, AT3G09130, AT3G09140, AT3G09190, AT3G09470, AT3G09570, AT3G09595, AT3G09620, AT3G09630, AT3G09760, AT3G09800, AT3G09850, AT3G09863, AT3G09870, AT3G09890, AT3G09925, AT3G09930, AT3G09980, AT3G10020, AT3G10040, AT3G10195, AT3G10200, AT3G10240, AT3G10320, AT3G10439

Family: BBRBPC
Product: basic pentacysteine1
GEO sample: GSM1925146
